CHEMBL98241
Homo sapiens, DSigDB

Evidence: Therapeutic Target Database

Inhibitor (4):
- ADRA1A (adrenoceptor alpha 1A)
- ADRA1B (adrenoceptor alpha 1B)
- ADRA1D (adrenoceptor alpha 1D)
- HTR1A (5-hydroxytryptamine receptor 1A)
